Subarachnoid hemorrhage
Homo sapiens, Human Phenotype Ontology gene annotations

Hemorrhage occurring between the arachnoid mater and the pia mater.

Identifier: HP:0002138
Parent terms: is a Intracranial hemorrhage; is a Abnormal subarachnoid space morphology

Genes with this phenotype in their diseases (41):
- ACTA2 (actin alpha 2, smooth muscle): Familial thoracic aortic aneurysm and aortic dissection (ORPHA:91387, occasional)
- ACVRL1 (activin A receptor like type 1): telangiectasia, hereditary hemorrhagic, type 2 (OMIM:600376); Hereditary hemorrhagic telangiectasia (ORPHA:774, occasional)
- ADA2 (adenosine deaminase 2): Sneddon syndrome (ORPHA:820, very rare)
- ANGPTL6 (angiopoietin like 6): Familial cerebral saccular aneurysm (ORPHA:231160, occasional)
- APP (amyloid beta precursor protein): cerebral amyloid angiopathy, APP-related (OMIM:605714, 1/4)
- CD109 (CD109 molecule): Fetal and neonatal alloimmune thrombocytopenia (ORPHA:853, very rare)
- COL3A1 (collagen type III alpha 1 chain): Familial cerebral saccular aneurysm (ORPHA:231160, occasional)
- DOCK8 (dedicator of cytokinesis 8): combined immunodeficiency due to DOCK8 deficiency (OMIM:243700)
- EFEMP2 (EGF-like fibulin extracellular matrix protein 2): Familial thoracic aortic aneurysm and aortic dissection (ORPHA:91387, occasional)
- ELN (elastin): Familial thoracic aortic aneurysm and aortic dissection (ORPHA:91387, occasional)
- ENG (endoglin): Hereditary hemorrhagic telangiectasia (ORPHA:774, occasional); telangiectasia, hereditary hemorrhagic, type 1 (OMIM:187300); Familial cerebral saccular aneurysm (ORPHA:231160, occasional)
- F10 (coagulation factor X): Congenital factor X deficiency (ORPHA:328, very rare)
- FBN1 (fibrillin 1): Familial thoracic aortic aneurysm and aortic dissection (ORPHA:91387, occasional)
- FOXE3 (forkhead box E3): Familial thoracic aortic aneurysm and aortic dissection (ORPHA:91387, occasional)
- GAA (alpha glucosidase): glycogen storage disease II (OMIM:232300, 1/1)
- GDF2 (growth differentiation factor 2): Hereditary hemorrhagic telangiectasia (ORPHA:774, occasional)
- GP1BA (glycoprotein Ib platelet subunit alpha): Fetal and neonatal alloimmune thrombocytopenia (ORPHA:853, very rare)
- GP1BB (glycoprotein Ib platelet subunit beta): Fetal and neonatal alloimmune thrombocytopenia (ORPHA:853, very rare)
- HEY2 (hes related family bHLH transcription factor with YRPW motif 2): Familial thoracic aortic aneurysm and aortic dissection (ORPHA:91387, occasional)
- ITGA2 (integrin subunit alpha 2): Fetal and neonatal alloimmune thrombocytopenia (ORPHA:853, very rare)
- ITGA2B (integrin subunit alpha 2b): Fetal and neonatal alloimmune thrombocytopenia (ORPHA:853, very rare)
- ITGB3 (integrin subunit beta 3): Fetal and neonatal alloimmune thrombocytopenia (ORPHA:853, very rare)
- LOX (lysyl oxidase): Familial thoracic aortic aneurysm and aortic dissection (ORPHA:91387, occasional)
- MAT2A (methionine adenosyltransferase 2A): Familial thoracic aortic aneurysm and aortic dissection (ORPHA:91387, occasional)
- MFAP5 (microfibril associated protein 5): Familial thoracic aortic aneurysm and aortic dissection (ORPHA:91387, occasional)
- MYH11 (myosin heavy chain 11): Familial thoracic aortic aneurysm and aortic dissection (ORPHA:91387, occasional)
- MYLK (myosin light chain kinase): Familial thoracic aortic aneurysm and aortic dissection (ORPHA:91387, occasional)
- PRKG1 (protein kinase cGMP-dependent 1): Familial thoracic aortic aneurysm and aortic dissection (ORPHA:91387, occasional)
- RASA1 (RAS p21 protein activator 1): Parkes Weber syndrome (ORPHA:90307, occasional)
- SMAD2 (SMAD family member 2): Familial thoracic aortic aneurysm and aortic dissection (ORPHA:91387, occasional)
- SMAD3 (SMAD family member 3): aneurysm-osteoarthritis syndrome (OMIM:613795, 4/42); Familial thoracic aortic aneurysm and aortic dissection (ORPHA:91387, occasional)
- SMAD4 (SMAD family member 4): Hereditary hemorrhagic telangiectasia (ORPHA:774, occasional); Familial thoracic aortic aneurysm and aortic dissection (ORPHA:91387, occasional)
- STIM1 (stromal interaction molecule 1): Stormorken syndrome (OMIM:185070, 1/6)
- TGFB2 (transforming growth factor beta 2): Familial thoracic aortic aneurysm and aortic dissection (ORPHA:91387, occasional)
- TGFB3 (transforming growth factor beta 3): Familial thoracic aortic aneurysm and aortic dissection (ORPHA:91387, occasional)
- TGFBR1 (transforming growth factor beta receptor 1): Familial thoracic aortic aneurysm and aortic dissection (ORPHA:91387, occasional)
- TGFBR2 (transforming growth factor beta receptor 2): Familial thoracic aortic aneurysm and aortic dissection (ORPHA:91387, occasional)
- TGFBR3 (transforming growth factor beta receptor 3): Familial cerebral saccular aneurysm (ORPHA:231160, occasional)
- THSD1 (thrombospondin type 1 domain containing 1): aneurysm, intracranial berry, 12 (OMIM:618734, 7/17); Familial cerebral saccular aneurysm (ORPHA:231160, occasional)
- THSD4 (thrombospondin type 1 domain containing 4): Familial thoracic aortic aneurysm and aortic dissection (ORPHA:91387, occasional)
- ZFX (zinc finger protein X-linked): intellectual developmental disorder, X-linked, syndromic 37 (OMIM:301118, 2/13)
